Organism: Mus musculus
Source: miEAA, miRTarBase mature

microRNAs (1):
- mmu-miR-666-3p

microRNA set: Rhbdd1
